GO term: positive regulation of response to food
Species: Bos taurus
Database: Gene Ontology annotations
Description: Any process that activates, maintains, or increases the rate of a response to a food stimulus.
Identifier: GO:0032097
Synonyms: up regulation of response to food; up-regulation of response to food; upregulation of response to food
Parent terms: is a regulation of response to food; is a positive regulation of response to nutrient levels
Regulates: positively regulates response to food
Child terms with annotated genes: positive regulation of appetite (4)
Aspect: biological process
Evidence codes: ISS sequence or structural similarity

Genes annotated directly (1):
- GHRL (ghrelin and obestatin prepropeptide): involved in, ISS

Further genes annotated to more specific terms (3):
AGRP, NPY, OR4M1
